# regulation of cell migration

Organism: Xenopus tropicalis
Source: Gene Ontology annotations
Aspect: biological process
Evidence codes: IBA biological aspect of ancestor; IEA electronic annotation; ISS sequence or structural similarity

Any process that modulates the frequency, rate or extent of cell migration.

Genes annotated directly (1):
- hace1 (HECT domain and ankyrin repeat containing E3 ubiquitin protein ligase 1): acts upstream of or within, ISS

Genes annotated directly: acts upstream of or within, IEA (7):
crkl, lama1, lama2, lama3, lama4, lama5, thy1

Genes annotated directly: involved in, IBA (30):
fgf6, sst, dock10, aga, plxna4, plxnd1, tmsb4x, amotl2, fgf16, amot, plxnb1, amotl1, fgf5, fgf1, fgf10, fgf22, plxnc1, plxna2, fgf23.2, fgf4, fgf19, plxnb2, fgf8, fgf20, fgf3,
fgf9, plxna1, fgf23, fgf2, LOC105947943

Further genes annotated to more specific terms (89):
- sema4a (sema domain, immunoglobulin domain (Ig), transmembrane domain (TM) and short cytoplasmic domain, (semaphorin) 4A)
- sema4c (semaphorin 4C)
- sema3d (semaphorin 3D)
- sema6c (semaphorin 6C)
- ccn1l (cellular communication network factor 1 like)
- shtn1 (shootin 1)
- cd99 (CD99 molecule (Xg blood group))
- rap2c (RAP2C, member of RAS oncogene family)
- rac2 (Rac family small GTPase 2)
- arhgef39 (Rho guanine nucleotide exchange factor 39)
- abl1 (ABL proto-oncogene 1, non-receptor tyrosine kinase)
- tnfrsf14 (TNF receptor superfamily member 14)
- pdgfd (platelet derived growth factor D)
- itgb1bp1 (integrin subunit beta 1 binding protein 1)
- stk10 (serine/threonine kinase 10)
- pdgfrb (platelet-derived growth factor receptor, beta polypeptide)
- sema6a (semaphorin 6A)
- kif26a (kinesin family member 26A)
- pdgfa (platelet derived growth factor subunit A)
- spns2 (spinster homolog 2)
- znf703 (zinc finger protein 703)
- dock8 (dedicator of cytokinesis 8)
- cxcl16 (C-X-C motif chemokine ligand 16)
- plvap (plasmalemma vesicle associated protein)
- rad18 (RAD18, E3 ubiquitin protein ligase)
- miip (migration and invasion inhibitory protein)
- nexmif (neurite extension and migration facto)
- sema3f (semaphorin 3F)
- ppp2r3a (protein phosphatase 2 regulatory subunit B''alpha)
- sema3b (semaphorin 3B)
- nsmf (NMDA receptor synaptonuclear signaling and neuronal migration factor)
- madcam1 (mucosal vascular addressin cell adhesion molecule 1)
- arhgap4 (Rho GTPase activating protein 4)
- akirin1 (akirin 1)
- ptk2b (protein tyrosine kinase 2 beta)
- LOC100486831 (serine/threonine-protein kinase 3)
- sema3e (semaphorin 3E)
- macir (macrophage immunometabolism regulator)
- srpx2 (sushi-repeat containing protein X-linked 2)
- plxnb3 (plexin B3)
- kdrl (kinase insert domain receptor like)
- oxsr1 (oxidative stress responsive kinase 1)
- ccn1 (cellular communication network factor 1)
- sema4d (semaphorin 4D)
- sema5b (semaphorin 5B)
- foxd1 (forkhead box D1)
- sema3c (semaphorin 3C)
- sema3fl (semaphorin 3F like)
- egfl6 (EGF-like-domain, multiple 6)
- radx (RPA1 related single stranded DNA binding protein, X-linked)
- vegfa (vascular endothelial growth factor A)
- kdr (kinase insert domain receptor)
- kit (KIT proto-oncogene receptor tyrosine kinase)
- plcg2 (phospholipase C gamma 2)
- rap2a (RAP2A, member of RAS oncogene family)
- stk26 (serine/threonine kinase 26)
- itgb3 (integrin subunit beta 3)
- plcg1 (phospholipase C gamma 1)
- sema6d (semaphorin 6D)
- prcp (prolylcarboxypeptidase)
- cmklr1 (chemerin chemokine-like receptor 1)
- tek (TEK receptor tyrosine kinase)
- mtus1 (microtubule associated scaffold protein 1)
- rac3 (Rac family small GTPase 3)
- sema4b (semaphorin 4B)
- srgap1 (SLIT-ROBO Rho GTPase activating protein 1)
- camk1d (calcium/calmodulin dependent protein kinase ID)
- flt4 (fms related tyrosine kinase 4)
- pik3cg (phosphatidylinositol-4,5-bisphosphate 3-kinase catalytic subunit gamma)
- LOC108645698 (shootin-1-like)
- rap2b (RAP2B, member of RAS oncogene family)
- ccr2 (chemokine (C-C motif) receptor 2)
- vegfb (vascular endothelial growth factor B)
- vegfd (vascular endothelial growth factor D)
- sema7a (semaphorin 7A (John Milton Hagen blood group))
- pdgfb (platelet derived growth factor subunit B)
- cxcr3.2 (C-X-C motif chemokine receptor 3 gene 2)
- stk24 (serine/threonine kinase 24)
- sack1h (scaffolding CK1 anchoring protein H)
- sema6b (sema domain, transmembrane domain (TM), and cytoplasmic domain, (semaphorin) 6B)
- mmrn1 (multimerin 1)
- LOC100496658 (1-phosphatidylinositol 4,5-bisphosphate phosphodiesterase gamma-1)
- csf1r (colony stimulating factor 1 receptor)
- nkd1 (naked cuticle homolog 1)
- sinhcaf (SIN3-HDAC complex associated factor)
- stk39 (serine/threonine kinase 39)
- vegfc (vascular endothelial growth factor C)
- nrp1 (neuropilin 1)
- sema3a (semaphorin 3A)

Identifier: GO:0030334
Parent terms: is a regulation of cell motility
Regulates: regulates cell migration
Child terms with annotated genes: regulation of leukocyte migration (20); regulation of endothelial cell migration (8); regulation of epithelial cell migration (3); regulation of fibroblast migration (1); regulation of smooth muscle cell migration (1); positive regulation of cell migration (61); negative regulation of cell migration (17); regulation of cell migration involved in somitogenic axis elongation (2); regulation of neuron migration (6)
